# formate transmembrane transporter activity

Organism: Escherichia coli K-12
Source: Gene Ontology annotations
Aspect: molecular function
Evidence codes: EXP inferred from experiment; IBA biological aspect of ancestor; IEA electronic annotation; IMP mutant phenotype

Enables the transfer of formate from one side of a membrane to the other. Formate is also known as methanoate, the anion HCOO- derived from methanoic (formic) acid.

Genes annotated directly (4):
- focB (formate channel FocB): enables, EXP PMID:30247527; IBA
- focA (formate channel FocA): enables, IMP PMID:20041954; IMP PMID:8022272; IEA; IBA
- yfdC (inner membrane protein YfdC): enables, IBA
- nirC (nitrite transporter NirC): enables, IBA

Identifier: GO:0015499
Synonyms: formate uptake permease activity
Parent terms: is a monocarboxylic acid transmembrane transporter activity
